Transcription factor: ZNF165 (zinc finger protein 165)
Species: Homo sapiens
Database: TransmiR v3, ChIP-seq

Level 1: binding at a predicted promoter (2):
- hsa-mir-6846
- hsa-mir-12136
